# electron transport chain

Organism: Rattus norvegicus
Source: Gene Ontology annotations
Aspect: biological process
Evidence codes: IBA biological aspect of ancestor; IEA electronic annotation; ISO sequence orthology

A process in which a series of electron carriers operate together to transfer electrons from donors to any of several different terminal electron acceptors.

Genes annotated directly (8):
- Dhrs2 (dehydrogenase/reductase 2): involved in, IEA; ISO
- Enox2 (ecto-NOX disulfide-thiol exchanger 2): involved in, ISO
- Etfdh (electron transfer flavoprotein dehydrogenase): involved in, IEA; IBA; ISO
- Fdx1 (ferredoxin 1): involved in, IBA
- Fdx2 (ferredoxin 2): involved in, IBA
- Ndor1 (NADPH dependent diflavin oxidoreductase 1): involved in, IEA; ISO
- Por (cytochrome p450 oxidoreductase): involved in, IEA; ISO
- Thap11 (THAP domain containing 11): acts upstream of or within, ISO

Genes annotated directly: involved in, IEA (8):
- Sdha (succinate dehydrogenase complex flavoprotein subunit A)
- Ndufb3l3 (NADH:ubiquinone oxidoreductase subunit B3 like 3)
- Ndufb3 (NADH:ubiquinone oxidoreductase subunit B3)
- Ndufs4 (NADH:ubiquinone oxidoreductase subunit S4)
- Wdr93 (WD repeat domain 93)
- Ndufb3l2 (NADH:ubiquinone oxidoreductase subunit B3 like 2)
- mt-Co2 (cytochrome c oxidase II, mitochondrial)
- Ndufb3l1 (NADH:ubiquinone oxidoreductase subunit B3 like 1)

Further genes annotated to more specific terms (95):
Mybbp1a, Sdhd, mt-Nd1, Slc25a51, Cox6a2, Ndufb8, Gba1, Etfa, Cox4i2, Cycs, Mtch2, Cox5a, Uqcrbl1, Mir451a, Pum2, Ndufb9, Cox7c, Immp2l, Cox8c, Pink1, Sdhc, mt-Nd3, mt-Cytb, Ndufa10l1, Cyct,
Slc25a51l1, Cox6a1, Cox8a, Dld, Ndufs1, Bid, mt-Nd4, Cycsl2, Uqcrb, Aifm2, Snca, Ndufc2, Cox7a1, LOC120093241, ENSRNOG00000062467, Coq9, Bdnf, Ndufs7, Ndufa10, Cyc1, Ndufs8, Ndufv3, Cox7b, mt-Nd4l, mt-Nd2,
Ndufv1, Cox7a2l, Uqcc3, Sdhb, Sod2, ENSRNOG00000070267, mt-Nd6, Coq7, Uqcr11, Ndufs6, Ndufs2, Uqcrq, Slc25a52, Ndufa12, Plec, Ppargc1a, mt-Nd5, Cox4i1, Ndufa11, Ndufa8, ENSRNOG00000066702, Uqcrh, Uqcr11l1, Etfb, Uqcrc1,
Cox8b, LOC120097699, Ndufv2, LOC100361008, Dguok, Uqcrfs1, Cox7cl1, Ndufb6, Ndufa5, Sdhaf2, mt-Co1, mt-Co3, Uqcr10, Cox5b, Ndufa7, Vps54, ENSRNOG00000069425, Cox7a2, Cox7b2, Ndufs3

Identifier: GO:0022900
Parent terms: is a generation of precursor metabolites and energy
Child terms with annotated genes: respiratory electron transport chain (102); P450-containing electron transport chain (2)
